Organism: Danio rerio
Source: Alliance of Genome Resources disease annotations
Evidence codes: IEA electronic annotation; TAS traceable author statement

Associated genes (5):
- tyr (tyrosinase): implicated, TAS (ck112a) PMID:27802373
- cnga3a (cyclic nucleotide gated channel subunit alpha 3a): implicated via orthology, IEA based on CNGA3 (Hsa)
- cngb3.1 (cyclic nucleotide gated channel subunit beta 3, tandem duplicate 1): implicated via orthology, IEA based on CNGB3 (Hsa)
- bdnf (brain derived neurotrophic factor): implicated via orthology, IEA based on BDNF (Hsa)
- gnat2 (G protein subunit alpha transducin 2): implicated via orthology, IEA based on GNAT2 (Hsa)

Further genes annotated to more specific terms (7):
pde6c, opn1sw1, pde6ha, atf6, opn1lw2, opn1lw1, pde6ga

Disease: color blindness
A blindness that is characterized by the inability or decreased ability to see color, or perceive color differences, under normal lighting conditions.
Identifier: DOID:13399
Synonyms: color vision defect; color vision defects; color vision deficiency; colour blindnes; colour blindness; colour vision deficiency
Parent terms: is a blindness
Child terms with annotated genes: blue color blindness (1); red-green color blindness (2); red color blindness (2); achromatopsia (9)
